Organism: Homo sapiens
Source: Harmonizome dataset COSMIC Cell Line Gene Mutation Profiles
Set type: cell line
Association: gene-cell line associations by mutation of gene in cell line
Measurement: gene mutation by data aggregation

Genes (319):
CAMK2B, CUL9, PCDHGA9, GLRA1, CASS4, QRICH2, NCOR2, CAMK2A, DIP2A, CRAMP1, DNER, TAS2R13, WDR17, ZBTB10, CPXM2, CDH23, ZNF821, CYP4F22, TSGA10, SLC12A2, MUC6, KEL, CSKMT, MXD1, KCND2,
ZNF737, LGR5, ARFGEF2, MBD6, FYRD1, SYNE3, EZH1, TMPRSS15, GOLGA4, AKAP3, RAF1, CCR3, DMPK, DSC2, OR8B3, AHDC1, LIPH, TAF1, THSD7B, RFX8, LYZL4, KRTAP1-3, BCOR, PCDHGA5, MGA,
ACAD10, IL31RA, USH2A, RYR2, RBFOX1, CATSPERB, PSG6, CD163, FAM120A, ACLY, TJP1, PRPS1L1, AMZ1, DDX11, RNF122, CREBBP, KIR2DL4, CHD3, BRAF, RP1L1, DIDO1, KANSL3, ARHGEF40, ABCC4, MPP1,
OCA2, KRTAP4-8, LGALS4, SNX21, DNAH9, DLG5, KRT40, SBNO2, NPC1L1, POMT1, CCNL1, TAS1R2, NAV2, GRID2IP, NLRP8, CHAC1, ST6GALNAC5, DNMT1, FAM131C, NMUR2, CNTNAP3B, KIAA1671, GGA2, MUC12, MTSS1,
ATRNL1, CAPRIN1, TCP10L2, SLC13A5, CECR2, NSMCE2, AP1G1, AMY2B, UBE3A, SYNE2, LCP2, KRT4, SIGLEC1, KCNMA1, EIF4G3, SACK1B, NHLRC1, ATM, TTN, ARHGAP44, CCDC13, POTED, SKA2P1, MUC2, AMPH,
ZNF599, SRM, NFE2, VSTM2A, TBC1D26, HLA-C, MUC16, ACTRT1, RBM19, APOBEC3D, ESF1, LCT, IGSF9B, MCTP1, CASP1, RERE, CLCNKB, KLHL11, FANCI, BSCL2, TRIM49B, NEBL, G6PD, C8A, ITPR1,
OPN3, TRAPPC9, BTBD3, WDR87, PALLD, PZP, PARP12, ORM1, AIG1, RHPN2, TNR, PTCH1, APBA3, PCDHB16, DLX1, SIAH2, FRMPD3, NOS1, SCAF1, SERPINH1, COBLL1, FBXL20, BCAM, SPNS2, MEGF8,
NTRK1, GPRC5D, MAGI3, EFCAB8, RANGAP1, TMIGD1, BRWD1, APOB, PECR, CLEC2A, KRTAP4-5, PABPC4, ZNF502, RNF214, OR10R2, TRPM2, PTPRB, UNC13C, EYA2, FLNB, KCNK9, WDR90, TBX1, ARHGAP39, INTS4,
KLHL7, IGHMBP2, CNTROB, OR4A47, WASHC2C, POPDC2, ZDHHC4, FADS1, SLC22A7, OXCT1, AHNAK2, MAP3K5, PCDHB7, INSM1, ZMYND15, FBXW8, GABRA5, TPTE2, PIK3C2G, UTP15, MAP7D2, KLHL25, VDR, LAMA5, CENPE,
RBPJ, TRIM3, CUBN, KCNAB2, THOC6, FGG, URB2, CIMIP2A, IARS1, CIBAR2, LMTK2, RBMS2, STON1-GTF2A1L, ZNF541, PRDM9, DNASE1L2, NXPE2, CSE1L, ACTG1, EPN2, ABLIM3, LGR4, TRIM46, SLC30A10, ABCB5,
TLR3, JADE1, MED1, PKD1, CDH6, POTEI, GRIP2, DSP, CDH3, SF1, TAS2R19, ELOVL2, NUP214, GCKR, EID3, MAS1, CSN2, ANXA13, PRKAR1B, DDI2, ATP1A1, CARD8, OR12D2, HYKK, IL17RE,
ADAMTS18, NBPF10, CUL5, VPS52, ANKRD30A, MACO1, GCK, CSTF2T, MGAM, CNOT1, TGFBR3, KIF19, PRG4, DST, CYP2A7P1, PRR16, TNC, DCLRE1C, EPHA7, BCL2L1, TCF20, KCNV2, MUC19, FNDC3B, ZFP57,
VPS45, LILRA3, TMEM128, FSHR, OR5K4, LPAR3, PDGFRA, IARS2, STON1, HTRA2, FAT1, NR1I2, ANKFN1, CFAP46, NFKBIL1, SHANK1, CPT1A, CHN2, RAPGEF5

Set: HT-144
Homo sapiens (human), morphology: fibroblast, tissue: metastatic site: subcutaneous tissue malignant melanoma, established from a 29-year-old caucasian men. (BRENDA Tissue and Enzyme Source Ontology, BTO_0001406)
